Organism: Macaca mulatta
Source: Gene Ontology annotations
Aspect: molecular function
Evidence codes: IEA electronic annotation

Genes annotated directly (1):
- IL1RN (interleukin 1 receptor antagonist): enables, IEA

GO term: interleukin-1, type II receptor binding
Binding to a Type II interleukin-1 receptor.
Identifier: GO:0005151
Parent terms: is a interleukin-1 receptor binding
